Organism: Mus musculus
Source: Alliance of Genome Resources disease annotations
Evidence codes: IEA electronic annotation

Associated genes (1):
- Shoc1 (shortage in chiasmata 1): implicated via orthology, IEA based on SHOC1 (Hsa)

Disease: spermatogenic failure 75
A spermatogenic failure characterized by nonobstructive azoospermia resulting from maturation arrest at the spermatocyte stage that has material basis in homozygous or compound heterozygous mutation in the SHOC1 gene on chromosome 9q31.3.
Identifier: DOID:0070574
Synonyms: SHOC1-RELATED CONDITION; SPGF75
Parent terms: is a autosomal recessive disease; is a spermatogenic failure
